Organism: Caenorhabditis elegans
Source: Gene Ontology annotations
Aspect: biological process
Evidence codes: IGI genetic interaction; IMP mutant phenotype

Genes annotated directly (4):
- eat-4 (Major facilitator superfamily (MFS) profile domain-containing protein;putative vesicular glutamate transporter eat-4): involved in, IGI with egl-3 (happens during response to mechanical stimulus) PMID:11717360; IMP (happens during response to mechanical stimulus) PMID:11717360
- egl-3 (Neuroendocrine convertase 2): involved in, IGI with eat-4 (happens during response to mechanical stimulus) PMID:11717360
- glr-1 (Glutamate receptor 1): involved in, IMP (happens during response to mechanical stimulus) PMID:11717360
- lin-10 (Protein lin-10): involved in, IMP (happens during response to mechanical stimulus) PMID:11717360

GO term: positive regulation of backward locomotion
Any process that activates or increases the frequency, rate or extent of backward locomotion.
Identifier: GO:1905852
Synonyms: up regulation of backward locomotion; up-regulation of backward locomotion; upregulation of backward locomotion
Parent terms: is a positive regulation of locomotion; is a regulation of backward locomotion
Regulates: positively regulates backward locomotion
